Set: Breast HMEpC BTO:0002178 HMEpC R1-1
Species: Homo sapiens
Database: Enrichr library ProteomicsDB 2020
Set type: proteins with high abundance in a cell line or tissue by mass spectrometry
Resource: https://www.proteomicsdb.org/

Genes (134):
- ADAT1 (adenosine deaminase tRNA specific 1)
- AGGF1 (angiogenic factor with G-patch and FHA domains 1)
- AHDC1 (AT-hook DNA binding motif containing 1)
- ALDOA (aldolase, fructose-bisphosphate A)
- ARHGAP39 (Rho GTPase activating protein 39)
- BARD1 (BRCA1 associated RING domain 1)
- BCOR (BCL6 corepressor)
- BTBD16 (BTB domain containing 16)
- CA2 (carbonic anhydrase 2)
- CALML3 (calmodulin like 3)
- CASP14 (caspase 14)
- CASZ1 (castor zinc finger 1)
- CBFA2T2 (CBFA2/RUNX1 partner transcriptional co-repressor 2)
- CEP164 (centrosomal protein 164)
- CFL1 (cofilin 1)
- CLN3 (CLN3 lysosomal/endosomal transmembrane protein, battenin)
- CPA4 (carboxypeptidase A4)
- CSPP1 (centrosome and spindle pole associated protein 1)
- CTDSP1 (CTD small phosphatase 1)
- CTSD (cathepsin D)
- DCD (dermcidin)
- DLST (dihydrolipoamide S-succinyltransferase)
- DMD (dystrophin)
- DVL3 (dishevelled segment polarity protein 3)
- DYNC1I1 (dynein cytoplasmic 1 intermediate chain 1)
- EEF1G (eukaryotic translation elongation factor 1 gamma)
- EEF2 (eukaryotic translation elongation factor 2)
- EPC1 (enhancer of polycomb 1)
- EVI5 (ecotropic viral integration site 5)
- FAAP100 (FA core complex associated protein 100)
- FASN (fatty acid synthase)
- FAU (FAU ubiquitin like and ribosomal protein S30 fusion)
- FBXO11 (F-box protein 11)
- FCER1G (Fc epsilon receptor Ig)
- FGD2 (FYVE, RhoGEF and PH domain containing 2)
- FN1 (fibronectin 1)
- FTH1 (ferritin heavy chain 1)
- GAPDH (glyceraldehyde-3-phosphate dehydrogenase)
- GPS2 (G protein pathway suppressor 2)
- GRM1 (glutamate metabotropic receptor 1)
- GTF2IRD1 (GTF2I repeat domain containing 1)
- HERC1 (HECT and RLD domain containing E3 ubiquitin protein ligase family member 1)
- HSPA8 (heat shock protein family A (Hsp70) member 8)
- HSPB1 (heat shock protein family B (small) member 1)
- ITGB8 (integrin subunit beta 8)
- KANSL3 (KAT8 regulatory NSL complex subunit 3)
- KDM6A (lysine demethylase 6A)
- KIF18A (kinesin family member 18A)
- KRT1 (keratin 1)
- KRT14 (keratin 14)
- KRT15 (keratin 15)
- KRT16 (keratin 16)
- KRT17 (keratin 17)
- KRT18 (keratin 18)
- KRT19 (keratin 19)
- KRT5 (keratin 5)
- KRT6A (keratin 6A)
- KRT6B (keratin 6B)
- KRT7 (keratin 7)
- KRT8 (keratin 8)
- LAMA3 (laminin subunit alpha 3)
- LAMB3 (laminin subunit beta 3)
- LAMC2 (laminin subunit gamma 2)
- LARP6 (La ribonucleoprotein 6, translational regulator)
- LATS1 (large tumor suppressor kinase 1)
- LDHA (lactate dehydrogenase A)
- LMTK2 (lemur tail kinase 2)
- LXN (latexin)
- LYST (lysosomal trafficking regulator)
- MANSC1 (MANSC domain containing 1)
- MAOB (monoamine oxidase B)
- MIF (macrophage migration inhibitory factor)
- MYL6 (myosin light chain 6)
- NAV2 (neuron navigator 2)
- NDEL1 (nudE neurodevelopment protein 1 like 1)
- NINJ1 (ninjurin 1)
- NME2 (NME/NM23 nucleoside diphosphate kinase 2)
- NPM1 (nucleophosmin 1)
- PFN1 (profilin 1)
- PHF12 (PHD finger protein 12)
- PHF21A (PHD finger protein 21A)
- PLXNA2 (plexin A2)
- POLI (DNA polymerase iota)
- PPM1E (protein phosphatase, Mg2+/Mn2+ dependent 1E)
- PPP1R3E (protein phosphatase 1 regulatory subunit 3E)
- RAB29 (RAB29, member RAS oncogene family)
- RASAL1 (RAS protein activator like 1)
- REST (RE1 silencing transcription factor)
- RGL2 (ral guanine nucleotide dissociation stimulator like 2)
- RPL11 (ribosomal protein L11)
- RPL15 (ribosomal protein L15)
- RPL26 (ribosomal protein L26)
- RPL31 (ribosomal protein L31)
- RPL6 (ribosomal protein L6)
- RPL7 (ribosomal protein L7)
- RPLP0 (ribosomal protein lateral stalk subunit P0)
- RPLP1 (ribosomal protein lateral stalk subunit P1)
- RPS10 (ribosomal protein S10)
- RPS16 (ribosomal protein S16)
- RPS18 (ribosomal protein S18)
- RPS2 (ribosomal protein S2)
- RPS24 (ribosomal protein S24)
- RPS29 (ribosomal protein S29)
- RPS7 (ribosomal protein S7)
- RPS9 (ribosomal protein S9)
- RPSA (ribosomal protein SA)
- RTTN (rotatin)
- S100A10 (S100 calcium binding protein A10)
- S100A16 (S100 calcium binding protein A16)
- S100A2 (S100 calcium binding protein A2)
- SENP6 (SUMO specific peptidase 6)
- SERPINB5 (serpin family B member 5)
- SFN (stratifin)
- SIK2 (salt inducible kinase 2)
- SLC3A2 (solute carrier family 3 member 2)
- SNX14 (sorting nexin 14)
- SREBF2 (sterol regulatory element binding transcription factor 2)
- STARD13 (StAR related lipid transfer domain containing 13)
- TBX3 (T-box transcription factor 3)
- TICRR (TOPBP1 interacting checkpoint and replication regulator)
- TNRC18 (trinucleotide repeat containing 18)
- TNRC6C (trinucleotide repeat containing adaptor 6C)
- TPCN1 (two pore segment channel 1)
- TRERF1 (transcriptional regulating factor 1)
- TRIM29 (tripartite motif containing 29)
- TTC21B (tetratricopeptide repeat domain 21B)
- TUBAL3 (tubulin alpha like 3)
- TUBB4A (tubulin beta 4A class IVa)
- TUBB6 (tubulin beta 6 class V)
- UPF3A (UPF3A regulator of nonsense mediated mRNA decay)
- USP40 (ubiquitin specific peptidase 40)
- WWTR1 (WW domain containing transcription regulator 1)
- YWHAB (tyrosine 3-monooxygenase/tryptophan 5-monooxygenase activation protein beta)
- ZBTB2 (zinc finger and BTB domain containing 2)
